# hyper IgE recurrent infection syndrome 4

Organism: Rattus norvegicus
Source: Alliance of Genome Resources disease annotations
Evidence codes: IEA electronic annotation

A hyper IgE syndrome that has material basis in homozygous mutation in the IL6ST gene on chromosome 5q11.

Associated genes (1):
- Il6st (interleukin 6 cytokine family signal transducer): implicated via orthology, IEA based on IL6ST (Hsa)

Identifier: DOID:0080596
Synonyms: HIES4
Parent terms: is a autosomal recessive disease; is a hyper IgE syndrome
